# Hypertension

Organism: Homo sapiens
Source: Enrichr library PheWeb 2019
Set type: genes mapped to variants associated with a trait
Resource: http://pheweb.sph.umich.edu/

Genes (26):
AGAP5, CEP128, CPPED1, CRYBA4, CSMD1, DEFA6, DTNB, EEA1, EPHA5, FTO, FUT9, HS3ST1, MRPS6, PHETA1, PHLPP1, PREP, RP11-385D13.1, S1PR5, SH2B3, SLIT3, SMURF2, SYNPO2L, TRIM16, TSLIG3A, UFL1,
USP24
